Organism: Macaca mulatta
Source: Gene Ontology annotations
Aspect: biological process
Evidence codes: IEA electronic annotation

Genes annotated directly (1):
- TPPP (tubulin polymerization promoting protein): involved in, IEA

Further genes annotated to more specific terms (3):
CEP192 MZT1 NIN

GO term: microtubule nucleation by microtubule organizing center
The 'de novo' formation of a microtubule, mediated by the microtubule organizing center.
Identifier: GO:0051418
Synonyms: microtubule nucleation by microtubule organising centre; microtubule nucleation by MTOC; microtubule organizing center-mediated microtubule nucleation; MTOC-mediated microtubule nucleation
Parent terms: is a microtubule nucleation
Child terms with annotated genes: microtubule nucleation by interphase microtubule organizing center (1); centrosome-templated microtubule nucleation (2)
